Organism: Rattus norvegicus
Source: Rat Genome Database disease ontology annotations
Evidence codes: ISO sequence orthology

Genes annotated directly (2):
- Il17ra (interleukin 17 receptor A): ISO from OMIM; ISO from ClinVar PMID:16199547
- Cdc45 (cell division cycle 45): ISO from ClinVar PMID:24552284

Disease: immunodeficiency 51
A primary immunodeficiency disease characterized by onset of chronic mucocutaneous candidiasis in the first years of life and lack of cellular responses to stimulation with certain IL17 isoforms that has material basis in homozygous or compound heterozygous mutation in the IL17RA gene on chromosome 22q11.1.
Identifier: DOID:0111996
Synonyms: CANDF5; familial candidiasis 5; IMD51
Parent terms: is a autosomal recessive disease; is a chronic mucocutaneous candidiasis; is a primary immunodeficiency disease
